Gene list: Eyespot apparatus
Species: Homo sapiens
Database: Enrichr library Jensen COMPARTMENTS
Set type: proteins located in a subcellular compartment
Resource: http://compartments.jensenlab.org/

Genes (79):
- 18S
- ACO2 (aconitase 2)
- ACSL1 (acyl-CoA synthetase long chain family member 1)
- ACSL4 (acyl-CoA synthetase long chain family member 4)
- AGPS (alkylglycerone phosphate synthase)
- ALDH3A1 (aldehyde dehydrogenase 3 family member A1)
- ALDH7A1 (aldehyde dehydrogenase 7 family member A1)
- BAG6 (BAG cochaperone 6)
- BCL2L10 (BCL2 like 10)
- CCDC63 (coiled-coil domain containing 63)
- CHIT1 (chitinase 1)
- COMP (cartilage oligomeric matrix protein)
- CORT (cortistatin)
- CYP51A1 (cytochrome P450 family 51 subfamily A member 1)
- DEGS1 (delta 4-desaturase, sphingolipid 1)
- DEXI (Dexi homolog)
- DNAJB1 (DnaJ heat shock protein family (Hsp40) member B1)
- DNAJC12 (DnaJ heat shock protein family (Hsp40) member C12)
- EDAR (ectodysplasin A receptor)
- EDNRA (endothelin receptor type A)
- EXOC1 (exocyst complex component 1)
- EXOC2 (exocyst complex component 2)
- EXOC3 (exocyst complex component 3)
- EXOC4 (exocyst complex component 4)
- EXOC5 (exocyst complex component 5)
- EXOC6 (exocyst complex component 6)
- EXOC8 (exocyst complex component 8)
- EXT2 (exostosin glycosyltransferase 2)
- FGF8 (fibroblast growth factor 8)
- GNAS (GNAS complex locus)
- GPD1 (glycerol-3-phosphate dehydrogenase 1)
- GPR15 (G protein-coupled receptor 15)
- HOXA7 (homeobox A7)
- HSD3B1 (hydroxy-delta-5-steroid dehydrogenase, 3 beta- and steroid delta-isomerase 1)
- INO80 (INO80 complex ATPase subunit)
- IRGC (immunity related GTPase cinema)
- ITPR1 (inositol 1,4,5-trisphosphate receptor type 1)
- KCNJ2 (potassium inwardly rectifying channel subfamily J member 2)
- KRT75 (keratin 75)
- LGALS3BP (galectin 3 binding protein)
- LINC01191 (long independently transcribed non-coding RNA 1191)
- LRP4 (LDL receptor related protein 4)
- LSP1 (lymphocyte specific protein 1)
- MBNL3 (muscleblind like splicing regulator 3)
- MLN (motilin)
- MT-CO1 (mitochondrially encoded cytochrome c oxidase I)
- MUC5B (mucin 5B, oligomeric mucus/gel-forming)
- NOTCH1 (notch receptor 1)
- NUDT11 (nudix hydrolase 11)
- OPN3 (opsin 3)
- PAX6 (paired box 6)
- PAX9 (paired box 9)
- PHF12 (PHD finger protein 12)
- PIK3CD (phosphatidylinositol-4,5-bisphosphate 3-kinase catalytic subunit delta)
- PITX2 (paired like homeodomain 2)
- PLA2G4A (phospholipase A2 group IVA)
- PLCB1 (phospholipase C beta 1)
- PLN (phospholamban)
- PRDX6 (peroxiredoxin 6)
- PRKACG (protein kinase cAMP-activated catalytic subunit gamma)
- PRKCA (protein kinase C alpha)
- PTH1R (parathyroid hormone 1 receptor)
- PTX4 (pentraxin 4)
- REV1 (REV1 DNA directed polymerase)
- RHO (rhodopsin)
- RUNX1T1 (RUNX1 partner transcriptional co-repressor 1)
- SIGLEC12 (sialic acid binding Ig like lectin 12)
- SIX2 (SIX homeobox 2)
- SNORA13 (small nucleolar RNA, H/ACA box 13)
- SPARC (secreted protein acidic and cysteine rich)
- SPG7 (SPG7 matrix AAA peptidase subunit, paraplegin)
- SPICE1 (spindle and centriole associated protein 1)
- SRI (sorcin)
- TCHH (trichohyalin)
- TRIP13 (thyroid hormone receptor interactor 13)
- TUBA4A (tubulin alpha 4a)
- VRK1 (VRK serine/threonine kinase 1)
- ZFPM1 (zinc finger protein, FOG family member 1)
- ZNF875 (zinc finger protein 875)
